autosomal recessive hyperinsulinism due to Kir6.2 deficiency
Homo sapiens, GenCC gene-disease validity submissions

Identifier: MONDO:0019334

Genes (1):
- KCNJ11 (potassium inwardly rectifying channel subfamily J member 11): supportive (autosomal recessive, Orphanet) PMID:8923010 PMID:25733449
